Organism: Homo sapiens
Source: Enrichr library MAGMA Drugs and Diseases
Set type: genes mapped to variants associated with a trait
Resource: https://github.com/nybell/drugsets/tree/main/DATA/GENESETS

Genes (21):
UBE2N, HRH1, HTR7, MPHOSPH8, RGS4, CYP1A2, CYP2D6, HTR2A, CBX1, CALM1, MTOR, RAD52, GMNN, DRD2, KCNH2, DRD1, TP53, ATXN2, THPO, HTR2C, HTR6

Set: Perphenazine
